Organism: Saccharomyces cerevisiae S288C
Source: Saccharomyces Genome Database phenotype annotations

Genes whose perturbation gives this phenotype (13):
- CDC28 (cyclin-dependent serine/threonine-protein kinase CDC28): reduction of function, classical genetics, haploid budding pattern; bipolar or unipolar budding PMID:9891070
- CLB2 (B-type cyclin CLB2): null, classical genetics, haploid budding pattern; bipolar or unipolar budding PMID:9891070
- NBA1 (Nba1p): null, classical genetics, majority of daughter cells are defective in selecting the first bud site, budding within the birth s PMID:29074565
- PEF1 (Pef1p): null, classical genetics, ~ 10% bibudded cells PMID:17640275
- TCO89 (Tco89p): null, classical genetics, ~70% semi-random PMID:22328503
- RGA1 (GTPase-activating protein RGA1): reduction of function, classical genetics, daughter cells are defective in selecting the first bud site, budding within the birth scar; mothers PMID:29074565
- RAX1 (Rax1p): null, classical genetics, majority of daughter cells are defective in selecting the first bud site, budding within the birth s PMID:29074565
- PFY1 (profilin): null, classical genetics, usual axial budding pattern of haploid cells often appears disrupted PMID:2404021
- IQG1 (Iqg1p): null, classical genetics, ~70% semi-random PMID:22328503
- HSL1 (protein kinase HSL1): null, classical genetics, haploid budding pattern; bipolar budding PMID:9891070
- RAX2 (Rax2p): null, classical genetics, majority of daughter cells are defective in selecting the first bud site, budding within the birth s PMID:29074565
- BUD4 (Bud4p): overexpression, classical genetics PMID:23345395
- NIS1 (Nis1p): null, classical genetics, majority of daughter cells are defective in selecting the first bud site, budding within the birth s PMID:29074565

Phenotype: axial budding pattern: abnormal
Localization of the newly emerging bud near the site of the previous bud.
